# HP_FACIAL_CAPILLARY_HEMANGIOMA

Organism: Homo sapiens
Source: MSigDB 2026.2.Hs, Human Phenotype Ontology

Facial capillary hemangioma. Hemangioma, a benign tumor of the vascular endothelial cells with small endothelial spaces, occurring in the face. []

Members (10):
- CD96 (CD96 molecule)
- DHCR7 (7-dehydrocholesterol reductase)
- ESCO2 (establishment of sister chromatid cohesion N-acetyltransferase 2)
- GLI3 (GLI family zinc finger 3)
- GNAQ (G protein subunit alpha q)
- MGAT2 (alpha-1,6-mannosyl-glycoprotein 2-beta-N-acetylglucosaminyltransferase)
- POR (cytochrome p450 oxidoreductase)
- RBM8A (RNA binding motif protein 8A)
- RECQL4 (RecQ like helicase 4)
- TRPM3 (transient receptor potential cation channel subfamily M member 3)

Exact source: HP:0000996
